Organism: Homo sapiens
Source: Harmonizome dataset TargetScan Predicted Conserved microRNA Targets
Set type: microRNA
Association: target gene-microRNA associations predicted using conserved miRNA seed sequences
Measurement: association by computational motif search

Genes (1210):
TRAPPC14, BTG3, PTHLH, EPHA4, DORIP1, FJX1, DDHD1, PKD2, ZNFX1, FZD3, SEMA7A, PTPN4, PGM2L1, UEVLD, MASTL, SSH2, CENPQ, PBX3, ATG16L1, KIF23, SGTB, CEP97, CRY2, HAUS8, DENND5B,
TAOK3, CCL1, STRIP2, ANKRD29, EMSY, ZFYVE9, FGD4, GPR6, ISM2, E2F5, ZBTB18, PRRG1, RAB11FIP5, RSRP1, TRIP11, UNC80, LAMA3, HSPA8, ANO6, DUSP2, SEMA4B, PTPDC1, JPT1, NKIRAS1, RASL11B,
ARL1, MKNK2, FBXO48, RNF128, ZNF148, PFKP, SLAIN2, HBP1, FBXL5, CHRM2, PPP1R3B, EZH1, DERL2, ZFYVE26, CD69, TGFBR2, HECTD2, NAGK, LYST, TRIM36, TP73, ENPP5, FRMD6, ZNF597, IRF9,
CAPRIN2, DDIAS, HSPA6, RGMB, PLEKHA3, NIN, TRIM3, COX7A2L, ADGRD1, TNKS2, PDCD1LG2, TNFRSF21, URI1, FYCO1, ATL3, MFN2, BAMBI, NABP1, MAP3K2, ST8SIA2, BTBD10, ETV1, VSX1, RPS6KA5, DOCK4,
KMT2A, PPP3R1, MIMS1, TAOK2, AHNAK, CDC37L1, SACS, OXR1, GUCY1A1, XRN1, TRIP10, RASD1, RGMA, FAM13C, NPLOC4, CEP120, ITGB8, SLC22A23, FAM219B, DRD1, OSM, POLR3G, TMEM64, REST, TRAPPC10,
VANGL1, ARHGAP26, ABHD5, ANKRD9, FAM117B, MED12L, EGLN3, APCDD1, RHOC, MINK1, ATP1A2, CMTR2, COQ2, TRPV6, ARHGEF10, CROT, SLC16A6, DSG4, GPR137C, PTGR3, SH2D5, LIMA1, TCF7L1, SLC46A3, SIK1,
BNIP2, CCNG2, PRR15, C2CD2, L3MBTL3, NUP35, ST6GALNAC3, LRRC20, MCL1, ZNF652, EFCAB14, CTSA, ANKRD52, PEX5L, AP2B1, NRIP3, ZFPM2, JAK1, EREG, PTPN3, RUFY2, PURB, MYCN, GNB5, CALD1,
CDC23, SLC25A27, PLS1, MOSMO, VASH2, MAP3K5, SSH1, VLDLR, ZFAND4, BRMS1L, SNX8, KMT2B, MARCHF8, NIBAN1, FGD5, STK17B, HLF, MBD2, ARHGAP1, ARID4B, ZNF25, GNPDA2, SAMD12, FBXO21, TRIM37,
SLC2A4, USP3, PPP1R21, RSRC2, OSR1, SOS1, TAGAP, NTN4, TMEM131L, ATAD2, HEG1, ZNF2, PKD1, KPNA2, USP31, SYTL4, HMBOX1, KAT2B, MAP3K9, LHX6, FNDC3A, RASSF2, STC1, ZBTB33, LRCH1,
OSBPL5, TTC39C, ATXN7L1, USP28, SMOC2, SMOC1, TIMM17A, WDR37, ITFG1, SRGAP1, F3, HOXB13, UBE2J1, GNS, ANKRD50, RRM2, SRSF12, DAB2, SLC29A2, F2R, PTGDR, ZXDA, GABPB1, SLITRK2, BNIP3L,
ZFYVE16, ABCA1, KIAA1191, CRIPT, NR2C1, SLC16A9, UCP3, TMEM100, QKI, WFS1, TSG101, PPARA, DEDD, SERP1, USP24, ZBTB9, CD274, FOXL2, UNK, ANKIB1, CXCL14, CNOT7, C2orf69, EXPH5, STYX,
ZBTB21, CC2D1A, HPS5, ZC3H7B, IGSF10, SSX2IP, AEN, EGR2, P2RX4, FIBIN, DNAJC16, ULK1, TXNIP, GAB1, FRZB, TWF1, ZNF532, TMX3, TOPORS, NRSN1, NR4A2, ITPRIPL2, MMP24, U2SURP, B3GALT2,
ZNF236, LRRC55, ZNF800, ASF1A, BAHD1, SLC33A1, CFL2, GOSR1, TANC1, KLF11, TRIM66, PAK5, ARID4A, ARHGAP12, ST6GALNAC6, PAPOLB, RBL1, OTUD1, GMCL1, DLGAP1, NRP2, CDCA7, TBC1D15, MAT2B, SYNE1,
KPNA3, PDGFRA, AMER2, SAR1B, EGLN1, SUCO, CORO2B, DPYSL2, SINHCAF, CXCL8, MIDN, CDC40, RAP2C, MAPRE3, RRAGD, MEX3D, MORF4L1, MSMO1, PRR16, SOCS6, BMPR2, PAPOLA, C9orf40, CPEB3, NCOA3,
TGFB1I1, ARHGAP42, CAMTA1, ADAM9, MKRN1, PBK, TBC1D17, LAPTM4A, RSBN1, DYNC1LI2, ZNF367, HS3ST5, SLC40A1, PIP4K2A, RAPGEF4, SLITRK3, NPAS2, UBC, NCKAP5, CAMK2N2, NCEH1, RETREG2, HAS2, UBE2W, HIF1A,
CASP2, IRAK4, ZDHHC1, ZDHHC8, PPP1R15B, CAPN15, TLCD3A, SORL1, SASH1, AFG1L, DIP2A, GRAMD1A, UBE2Q2, FCHO2, SMAD7, LDLR, NPAS3, LAMP5, KLHL22, IQSEC2, TET1, ORMDL3, FAT4, CCDC71L, STK38,
RNF6, TUSC2, ELK3, CANT1, POPDC1, SOX4, HECA, GOLGA1, GIGYF1, ZFP3, PAFAH2, TPRG1L, CEP128, EPHA5, TBC1D10C, SALL1, CNOT12, EFCAB5, TMCC1, PHC3, CYBB, WDFY3, ZNF217, TAFA1, DNAJB6,
KLHL20, FGF5, CENPO, TSHZ3, MYO1D, POLQ, KLHL28, PDE3B, TIAM1, RAB10, JRKL, PLAGL2, ARHGEF3, ARAP2, PKNOX1, ZNF280B, RBMS2, SLC41A1, SRPK2, UXS1, PLEKHA8, SLC17A7, CSNK1G1, THRA, SCD5,
ENTPD4, STK11, NPAT, KIAA0513, ZHX2, RORC, DDX5, IQSEC1, MAP3K8, NR4A3, INTS6, PGBD5, LPGAT1, MTURN, PIKFYVE, MFAP3L, NR2C2, CNN1, KCNJ8, ZDHHC9, KIAA1671, TMEM25, RELL1, ATG2B, ERI1,
METAP1, FRMD4B, UBXN2A, TMEM168, GABBR1, ZC3H12C, MAP3K12, ACBD5, ANKRD13C, KIF26B, REEP3, GIT2, RAPGEFL1, ZSCAN20, ARHGEF18, ORAI1, DCUN1D3, SQSTM1, NBEA, SNX9, NANOS1, RACGAP1, HABP4, CSGALNACT1, BCL11B,
NBL1, RBM20, MICOS10-NBL1, FOXJ2, BCL6B, FBXO39, NEURL1B, MMP2, AKTIP, GALNT10, NEDD4L, FAM199X, ARHGEF28, FNDC3B, CHD5, ERC1, TMEM123, CIT, SIKE1, LMO3, TMEM245, FOXQ1, DMTF1, BICD2, ST3GAL1,
KIF5A, NDEL1, SRCIN1, TMUB2, LDLRAD3, TRIM8, PFN2, PPP6C, EPHA7, SLC45A4, MAPK1, RAB22A, ERICH3, RPA2, EIF5A2, TIMP2, LRIG1, TP53INP1, UBASH3A, STK33, RPS6KA6, CRCT1, NOL4, ATG14, CASP7,
RAB12, ISM1, COL4A1, MECP2, KLF10, FBXW11, ZNF512B, STAT3, DENND10, KLF3, SAMTOR, RND3, DPYSL5, CEP57, QTMAN, MCC, PKN2, PLSCR4, SLC39A6, GBF1, MAPRE1, PLEKHG1, RUNDC1, NHLRC3, YTHDF3,
SOCS7, TBC1D9, DUSP8, NHSL3, SLC4A4, TMBIM6, FBXO31, PITPNA, PIP4K2C, IPO7, LIMK1, MYNN, SNX16, MAP3K1, TMEM167A, FGF4, FOXJ3, EIF4G2, ARHGEF7, MICAL3, SNX21, FURIN, PHTF2, BHLHE41, USP6,
FAM13A, BTBD7, UNKL, PAM, RAB5B, PSD, RASGEF1A, RASL12, SOBP, CHD9, AGFG2, ELK4, TNFSF11, NCOR1, DCBLD2, TNRC6B, CCSER2, ELAVL2, TXLNA, PGP, HMGB3, LHX8, SCN1A, PTPN21, INO80,
POU6F1, FASTK, TMEM50B, UBE3C, SMAD5, NEUROG1, LYSMD3, PAFAH1B2, CHAF1A, PPP6R2, TET3, CYBRD1, SUMF1, IKZF4, RNF2, TMEM127, CRK, RPS6KA2, TNFAIP1, LASP1, ERBB3, TSPAN9, KRT81, EPB41L5, PXYLP1,
MAPK9, DCAF8, ZNF362, NEK9, WDFY2, RBM15B, RAPH1, RPS6KA1, TACC1, CRIM1, KMT2C, FOXA1, SEPTIN2, TGOLN2, MYT1L, DPF3, TLE4, LRP1B, RABEP1, BBX, MCM3, PPP2R2A, RBL2, VPS13C, ZBTB7A,
FXR1, SYAP1, RIMS2, USP32, CEP170, FAM117A, ARL4C, RNF38, CDKN1A, HYCC2, GCC2, GLIS3, LDLRAP1, ZBTB44, SPOPL, COL4A3, NTRK3, E2F1, PTPRD, CLIP4, TBL1X, FRMD4A, PRR14L, YPEL4, FOXF1,
RIMKLA, SMAD6, GPD2, FNBP1L, USP53, ARHGEF11, SCN2A, ZBTB4, DYNLT5, RAPGEF5, MAP7, PKIA, SLC11A1, EEA1, KCNMA1, APP, DNAJB9, SS18L1, ABCG4, HP1BP3, ZBTB6, WEE1, CUL3, S1PR1, B4GALT6,
TBX3, SCAMP5, ZNF70, OCRL, ICMT, USP37, UPF3A, AJUBA, ZBTB14, CDH24, ZFP91, SHOC2, ATXN1L, ADRA1B, BICRAL, PPP6R3, SLC49A4, RETREG3, GID4, ANKRD12, SFXN5, FAM3C, TRPS1, NKX3-2, PLCB1,
MPDZ, MRTFB, ANKFY1, AHRR, FAT2, LRP8, KIF3B, FBXL3, TRIM44, SFMBT1, WASF3, MED17, RNF13, TOLLIP, RB1CC1, CCNT2, IL25, KLHL15, BECN1, UBQLN4, MAP3K11, RORA, SLC24A2, PFKFB3, WAC,
RHO, ZSCAN25, SLC39A9, SEMA5A, FAM131B, PTEN, TVP23B, JAZF1, SRGAP3, DPP3, PLA2G6, CYP26B1, ARL4A, TBC1D20, EPHB4, TBC1D8B, GPR137B, YOD1, CX3CL1, ZNF202, CAPRIN1, MARS1, ACSL4, ITGA4, FAIM2,
KLHL12, RAPGEF2, CHIC1, PHF1, DAPK2, SMURF1, NEUROG2, SIRT7, TNRC6C, FGD1, GGCX, IRF1, WIPF2, SCAMP2, BNC2, CNNM3, PANK3, EIF4H, APBB2, SIPA1L3, UBASH3B, RGL1, EHD3, PTP4A2, CCND2,
TRIOBP, XRRA1, ZNF704, MYF5, DNAJC27, TP53INP2, PLEKHO2, NAA30, ELOA, OTUD3, CSRNP3, HOOK3, ZFTA, CERS6, ACTR1A, JCAD, ZNF385A, RBSN, TET2, FMNL3, MTMR2, MAP3K14, ILDR1, CMPK1, ZBTB43,
PHLPP2, SPTY2D1, UBFD1, CELSR2, CDC25A, ACAP2, ALDH1A3, BMP2, TSC22D2, YES1, JOSD1, PCBP2, FBXO41, AGO1, RYBP, RAB11FIP4, FZD7, NHS, OGA, PTBP1, MAP3K3, VEGFA, ATG2A, PTGFRN, MBD5,
HCN4, RUNX3, FBXO28, DMRTA2, ATG7, SLC36A1, SPART, CLUH, AMPD3, ZNF697, STX6, PANX2, TVP23C, CRAMP1, KDM2A, CAMTA2, CACUL1, NBEAL1, DENND6A, ACVR1B, GABBR2, MTMR3, NHLH1, RLIM, EEIG1,
MAPK4, AKAP11, LITAF, MARCHF6, RAD23B, ADAR, SH3BP5, ITCH, PREX1, GXYLT1, ZBTB41, CLOCK, C3orf38, ALX4, FBXO10, BCL2L11, TAPT1, SULF1, TENM1, PRDM12, PARD6B, TADA2B, RB1, PAFAH1B1, VCL,
GMNC, MBTPS1, TAL1, CABLES1, CREBRF, CCDC25, SYNM, MSL1, PLEKHM1, PLAG1, SLC6A9, FAM168A, MIER2, MGLL, CITED4, RARB, EFNB2, NKX2-2, CMTM4, SYNRG, M6PR, SESN2, AP3D1, VASP, PCDHAC2,
PCDHAC1, SPRED1, PCDHA10, PCDHA11, PCDHA12, PCDHA13, PHAF1, FAF2, CIC, COL19A1, PCDHA2, PCDHA3, PCDHA1, PCDHA6, PCDHA7, PCDHA4, PCDHA5, PCDHA8, PCDHA9, DENND11, MYLIP, FLT1, CNGB3, SKI, CREB1,
SMAD4, CRTC3, DNM2, PCMTD1, UBE2QL1, CCND1, HS2ST1, IPMK, ZFY, PPP2CA, HAPSTR1, SOWAHC, FGF12, PLXNA1, TNS1, AKT3, RBMS1, ADIPOR2, OSTM1, PHF6, SLC7A2, IRF2BP2, MAST3, SP8, CNOT6L,
PDLIM5, ADAMTS5, ZRANB1, LRP4, PSEN1, LYPD6, SH3PXD2A, EFNB1, SIRPA, FSTL4, TPPP, BCR, MTSS2, STXBP5, GAREM1, ZMYM2, YPEL1, YPEL2, ANKRD33B, CCNJ, TNRC6A, A1CF, ARSJ, NIBAN2, SYT7,
SAMD8, SV2B, PEAK1, FZD4, KCNK10, ANKH, IL17RD, TRABD2B, NUFIP2, SLC24A4, HMGA2, TCF4, DEF8, POU2F1, NFAT5, PIK3R1, UBR5, FEM1C, PRDM10, USP54, TENT5C, SLC9A2, PDK3, RUBCN, ITPKB,
PRDM2, TTC9, SNTB2, MID1, NAPEPLD, IP6K1, ATOH8, LCOR, TNFAIP3, KDM6B, SLC30A3, PTPRO, DLC1, NAV2, PCYT1B, CYLD, MARCHF1, PHIP, ABL2, UTP25, AFF1, RPS6KA3, UHMK1, PLCXD3, MTF1,
RPS6KA4, FOXK2, GLDN, GATAD2B, MYCL, PPP2R3A, ADAMTSL2, WNK1, CYB561D1, KLF12, PRRG4, DOK6, USP46, SHANK2, PPARGC1B, PTPRJ, DNAL1, ERO1B, ZNF618, EPB41, DYRK1A, SEMA4G, LIF, GPC6, CREB5,
MYO5B, ZBTB8A, APPL1, SLC1A2, CADM2, DIP2C, PRKACB, ENTREP2, RNF4, RCOR1, PPM1A, MARK4, RASSF3, ZBTB47, TAOK1, AAK1, RUNX1, NFIB, VAV2, SCML2, KCNJ10, E2F2, ASH1L, C6orf120, IL6ST,
DSTYK, GRHL2, MBNL3, GDA, ATP2B2, CTDSPL2, DLGAP2, NACC2, MAPK1IP1L, REPS2, FHIP2A, CDK6, SNRK, ZNF862, EGR3, AEBP2, BCL2L2, TSHZ2, ST8SIA3, ZIC1, NSD2, WWC2, FRS2, AK4, SLC4A7,
NEUROD2, PTGER3, SLC30A7, MLLT6, RAB11FIP1, ITPR2, WNK3, ABHD2, PPARD, AFF2, MXD1, TTPAL, LUZP1, SCRT2, SLC25A36, RAB8B, SETD7, USP13, SERTAD2, AFF4, SLC5A3, ATXN1, RAPGEF1, XIAP, PGAP1,
AKAP13, E2F3, PDPR, MAP3K13, IGF2BP1, SPRY4, TANC2, USF3, PRRX1, MKLN1, SLC48A1, AFG2A, MIER3, MCF2L, CELF2, GDF11, C3orf70, ARHGAP35, SYNCRIP, VAPA, PURA, THRB, TMEM135, HDAC4, ATP11A,
WDR82, KIAA0232, CCDC50, KPNA4, TMTC1, ZMAT3, FAT3, XYLT1, SENP5, INO80D

Set: hsa-miR-20a
microRNA 20a. microRNAs (miRNAs) are short (20-24 nt) non-coding RNAs that are involved in post-transcriptional regulation of gene expression in multicellular organisms by affecting both the stability and translation of mRNAs. miRNAs are transcribed by RNA polymerase II as part of capped and polyadenylated primary transcripts (pri-miRNAs) that can be either protein-coding or non-coding. The primary transcript is cleaved by the Drosha ribonuclease III enzyme to produce an approximately 70-nt stem-loop precursor miRNA (pre-miRNA), which is further cleaved by the cytoplasmic Dicer ribonuclease to generate the mature miRNA and antisense miRNA star (miRNA*) products. The mature miRNA is incorporated into a RNA-induced silencing complex (RISC), which recognizes target mRNAs through imperfect base pairing with the miRNA and most commonly results in translational inhibition or destabilization of the target mRNA. The RefSeq represents the predicted microRNA stem-loop. [provided by RefSeq, Sep 2009] (NCBI Entrez Gene Database, 406982)
Link: http://www.targetscan.org/cgi-bin/targetscan/vert_70/targetscan.cgi?mirg=hsa-miR-20a
